Organism: Gallus gallus
Source: Gene Ontology annotations
Aspect: biological process
Evidence codes: IBA biological aspect of ancestor; IEA electronic annotation; ISS sequence or structural similarity

Genes annotated directly (2):
- SBNO1 (strawberry notch homolog 1): involved in, ISS
- PPEF2 (protein phosphatase with EF-hand domain 2): involved in, IBA; IEA

Genes annotated directly: involved in, IBA (12):
DUSP13, DUSP16, DUSP26, DUSP27, DUSP29, DUSP4, DUSP5, DUSP8, LOC100857573, LOC423731, PEBP1, PP2D1

Genes annotated directly: involved in, IEA (14):
- IGF1R (insulin like growth factor 1 receptor)
- TRIB1 (tribbles pseudokinase 1)
- SPRY3 (sprouty RTK signaling antagonist 3)
- SMPD1 (sphingomyelin phosphodiesterase 1)
- CDK12 (cyclin dependent kinase 12)
- DAB2IP (DAB2 interacting protein)
- CAV3 (caveolin 3)
- UCHL1 (ubiquitin C-terminal hydrolase L1)
- DUSP1 (dual specificity phosphatase 1)
- SPRED1 (sprouty related EVH1 domain containing 1)
- DAG1 (dystroglycan 1)
- PSMD10 (proteasome 26S subunit, non-ATPase 10)
- PIK3R2 (phosphoinositide-3-kinase regulatory subunit 2)
- SH2B3 (SH2B adaptor protein 3)

Further genes annotated to more specific terms (39):
- A0A8V0Y811
- A0A8V0ZCF9
- ADIPOQ (adiponectin, C1Q and collagen domain containing)
- AIDA (axin interactor, dorsalization associated)
- CYLD (CYLD lysine 63 deubiquitinase)
- DACT1 (dishevelled binding antagonist of beta catenin 1)
- DLG1 (discs large MAGUK scaffold protein 1)
- DUSP10 (dual specificity phosphatase 10)
- DUSP3 (dual specificity phosphatase 3)
- EPHA4 (EPH receptor A4)
- EPHB2 (EPH receptor B2)
- EZR (ezrin)
- FKTN (fukutin)
- FLCN (folliculin)
- FOXM1 (forkhead box M1)
- FOXO1 (forkhead box O1)
- GPER1 (G protein-coupled estrogen receptor 1)
- HDAC3 (histone deacetylase 3)
- ITCH (itchy E3 ubiquitin protein ligase)
- ITGB1BP1 (integrin subunit beta 1 binding protein 1)
- KLHL31 (kelch like family member 31)
- MISO1 (mitochondrial inner membrane subdomain organizer 1)
- NCOR1 (nuclear receptor corepressor 1)
- PDCD4 (programmed cell death 4)
- PTPN1 (protein tyrosine phosphatase non-receptor type 1)
- PTPN2 (protein tyrosine phosphatase non-receptor type 2)
- PTPN22 (protein tyrosine phosphatase non-receptor type 22)
- PTPRC (protein tyrosine phosphatase, receptor type C)
- PTPRJ (protein tyrosine phosphatase, receptor type J)
- PTPRR (protein tyrosine phosphatase, receptor type R)
- QARS (glutaminyl-tRNA synthetase)
- SEMA6A (semaphorin 6A)
- SLC9A3R1 (SLC9A3 regulator 1)
- SPRY1 (sprouty RTK signaling antagonist 1)
- SPRY2 (sprouty RTK signaling antagonist 2)
- SPRY4 (sprouty RTK signaling antagonist 4)
- TAOK3 (TAO kinase 3)
- TLR4 (toll like receptor 4)
- TNIP1 (TNFAIP3 interacting protein 1)

GO term: negative regulation of MAPK cascade
Any process that stops, prevents, or reduces the frequency, rate or extent of signal transduction mediated by the MAPKKK cascade.
Identifier: GO:0043409
Synonyms: down regulation of MAPK cascade; down regulation of MAPKKK cascade; down-regulation of MAPK cascade; down-regulation of MAPKKK cascade; downregulation of MAPK cascade; downregulation of MAPKKK cascade
Parent terms: is a regulation of MAPK cascade; is a negative regulation of intracellular signal transduction
Regulates: negatively regulates MAPK cascade
Child terms with annotated genes: negative regulation of stress-activated MAPK cascade (3); negative regulation of MAP kinase activity (3); negative regulation of JNK cascade (13); negative regulation of ERK1 and ERK2 cascade (30); negative regulation of p38MAPK cascade (6)
